GO term: kynurenine 3-monooxygenase activity
Species: Saccharomyces cerevisiae S288C
Database: Gene Ontology annotations
Description: Catalysis of the reaction: L-kynurenine + H+ + NADPH + O2 = 3-hydroxy-L-kynurenine + H2O + NADP+.
Identifier: GO:0004502
Synonyms: kynurenine 3-hydroxylase activity
Parent terms: is a oxidoreductase activity, acting on paired donors, with incorporation or reduction of molecular oxygen, NAD(P)H as one donor, and incorporation of one atom of oxygen
Aspect: molecular function
Evidence codes: IBA biological aspect of ancestor; IDA direct assay; IEA electronic annotation; IMP mutant phenotype; RCA reviewed computational analysis

Genes annotated directly (1):
- BNA4 (kynurenine 3-monooxygenase): enables, IMP PMID:15806102; IDA PMID:23575632; IDA PMID:29429898; IEA; 3 more
